Gene set: BIOCARTA_TPO_PATHWAY
Species: Homo sapiens
Database: MSigDB 2026.2.Hs, BioCarta pathways
Description: TPO Signaling Pathway. Thrombopoietin (TPO) binds to its receptor inducing aggregation and activation. TPO signals its growth regulating effects to the cell through several major pathways including MAPK (ERK and JNK), Protein Kinase C, and JAK/Stat.

Members (24):
PIK3CG, STAT1, MAP2K1, RASA1, SHC1, STAT3, PRKCB, SOS1, STAT5A, PRKCA, THPO, MPL, HRAS, RAF1, JAK2, FOS, GRB2, PLCG1, CSNK2A1, STAT5B, JUN, PIK3R1, PIK3CA, MAPK3
